Relations of Homo sapiens FAM133B in curated interaction databases, through Pathway Commons

FAM133B interacts with APP (BioGRID) [PMID 21832049]; ARGLU1 (IntAct) [PMID 30698747]; ATG16L1 (BioGRID) [PMID 30196744]; ATR (IntAct/BioGRID) [PMID 25852190]; CDK2 (BioGRID) [PMID 25852190]; ESR1 (IntAct/BioGRID) [PMID 31527615]; FAM133A (BioGRID) [PMID 33961781]; FHIP1A (IntAct) [PMID 34882091]; GNL2 (BioGRID) [PMID 33961781]; HECW2 (BioGRID) [PMID 24163370]; LINC02910 (BioGRID) [PMID 33961781]; MYC (BioGRID) [PMID 35013218]; MYCN (BioGRID) [PMID 35013218]; NR2C2 (BioGRID) [PMID 30463901]; PEA15 (BioGRID) [PMID 33961781]; PPP4R2 (IntAct/BioGRID) [PMID 26496610]; RAD18 (BioGRID) [PMID 31076518]; RIGI (BioGRID) [PMID 32513696]; RRP15 (BioGRID) [PMID 35831314]; RSF1 (BioGRID) [PMID 35831314]; S100P (BioGRID) [PMID 33961781]; SLC16A11 (IntAct) [PMID 28666119]; TEX56P (BioGRID) [PMID 33961781]; TP53 (BioGRID) [PMID 32807901]; TSNAX (IntAct/BioGRID) [PMID 26496610].
FAM133B interacts with YAP1 (BioGRID) [PMID 30472188]; ZRANB1 (BioGRID) [PMID 35944360].